GO term: palmitoleoyltransferase activity
Species: Mus musculus
Database: Gene Ontology annotations
Description: Catalysis of the transfer of a palmitoleoyl group, a 16-carbon monounsaturated fatty acid (C16:1), to an acceptor molecule.
Identifier: GO:1990698
Parent terms: is a acyltransferase activity, transferring groups other than amino-acyl groups
Aspect: molecular function
Evidence codes: IBA biological aspect of ancestor; IDA direct assay; IEA electronic annotation; TAS traceable author statement

Genes annotated directly (1):
- Porcn (porcupine O-acyltransferase): enables, TAS PMID:17141155; IDA PMID:24798332; IEA; IBA
